Organism: Rattus norvegicus
Source: Rat Genome Database disease ontology annotations
Evidence codes: ISO sequence orthology; ISS sequence or structural similarity

Genes annotated directly (3):
- F5: ISO from CTD; ISO from ClinVar PMID:10942390; ISO PMID:11564077; 1 more | susceptibility, ISO from OMIM
- Lman1 (lectin, mannose-binding, 1): ISO PMID:9546392
- Tfpi: ISO PMID:18695002

Further genes annotated to more specific terms (2):
Mcfd2, Plau

Disease: factor V deficiency
A deficiency of blood coagulation factor V (known as proaccelerin or accelerator globulin or labile factor) leading to a rare hemorrhagic tendency known as Owren's disease or parahemophilia. It varies greatly in severity. Factor V deficiency is an autosomal recessive trait. (Dorland, 27th ed)
Identifier: DOID:2216
Synonyms: Factor V Deficiencies; hereditary hypoproaccelerinaemia; labile deficiency; labile factor deficiencies; Labile Factor Deficiency; LOW FACTOR V
Parent terms: is a autosomal recessive disease; is a hemorrhagic disease; is a Inherited Blood Coagulation Disease; is a Coagulation Protein Disorders
Child terms with annotated genes: Quebec platelet disorder (1); Familial Multiple Coagulation Factor Deficiency I (2); Factor V and Factor VIII, Combined Deficiency of, 2 (1)
